Organism: Homo sapiens
Source: Enrichr library PFOCR Pathways 2023
Set type: genes read from a pathway figure of a published paper
Resource: https://pfocr.wikipathways.org/

Genes (12):
- DEPTOR (DEP domain containing MTOR interacting protein)
- RICTOR (RPTOR independent companion of MTOR complex 2)
- MTOR (mechanistic target of rapamycin kinase)
- RHEB (Ras homolog, mTORC1 binding)
- MECP2 (methyl-CpG binding protein 2)
- TSC2 (TSC complex subunit 2)
- CYFIP1 (cytoplasmic FMR1 interacting protein 1)
- NF1 (neurofibromin 1)
- TSC1 (TSC complex subunit 1)
- UBE3A (ubiquitin protein ligase E3A)
- PTEN (phosphatase and tensin homolog)
- MLST8 (MTOR associated protein MLST8)

Set: PMC5372671 F1
Study: PMC5372671
